FIGN (Homo sapiens): relations recorded in curated interaction databases

FIGN interacts with CHERP (IntAct/BioGRID) [PMID 32296183]; COPS5 (IntAct/BioGRID) [PMID 21145461]; DDX39A (BioGRID) [PMID 32393512]; ERP44 (IntAct/BioGRID) [PMID 28514442]; HGS (IntAct/BioGRID) [PMID 32296183]; KIF23 (BioGRID) [PMID 31586073]; LANCL1 (IntAct/BioGRID) [PMID 26186194, 28514442, 33961781]; PAX9 (IntAct/BioGRID) [PMID 35140242]; SNRNP40 (BioGRID) [PMID 37689310]; TLE3 (BioGRID) [PMID 37689310]; VIRMA (BioGRID) [PMID 29507755].